# cranial suture mesenchyme

Organism: Mus musculus
Source: Alliance of Genome Resources curated wild-type expression
Aspect: anatomical structure

Genes expressed here (1):
- Zic1 (zinc finger protein of the cerebellum 1): (TS24, RNA in situ) PMID:31351040; (TS26, RNA in situ) PMID:31351040

Further genes annotated to more specific terms (12):
Col8a1, Cpxm2, Postn, Col5a1, Myh8, Lgr5, Tnmd, Igfbp3, Acta2, Sfrp2, Frem1, Capn6

Identifier: EMAPA:38234
Parent terms: is a cranial suture; part of cranial suture
Child terms with annotated genes: frontal suture mesenchyme (12)
